# thoracic ganglion

Organism: Homo sapiens
Source: Harmonizome dataset TISSUES Text-mining Tissue Protein Expression Evidence Scores
Set type: tissue
Association: protein-tissue associations from automated text-mining of biomedical literature
Measurement: association by text-mining

Any of the ganglia of the sympathetic chain in the thoracic region that occur in 12 or fewer pairs. (BRENDA Tissue and Enzyme Source Ontology, BTO_0001831)

Genes (37):
- SPATS2L (spermatogenesis associated serine rich 2 like)
- MTX3 (metaxin 3)
- DRG2 (developmentally regulated GTP binding protein 2)
- MTX2 (metaxin 2)
- PPY (pancreatic polypeptide)
- MTX1 (metaxin 1)
- RACGAP1 (Rac GTPase activating protein 1)
- YJU2B (YJU2 splicing factor homolog B)
- TMEM132D (transmembrane protein 132D)
- RGMB (repulsive guidance molecule BMP co-receptor b)
- KIF5B (kinesin family member 5B)
- NPS (neuropeptide S)
- NOTUM (notum, palmitoleoyl-protein carboxylesterase)
- GAST (gastrin)
- CHRNA4 (cholinergic receptor nicotinic alpha 4 subunit)
- STX8 (syntaxin 8)
- TIPARP (TCDD inducible poly(ADP-ribose) polymerase)
- CCK (cholecystokinin)
- GALP (galanin like peptide)
- MN1 (MN1 proto-oncogene, transcriptional regulator)
- BIRC2 (baculoviral IAP repeat containing 2)
- PPT1 (palmitoyl-protein thioesterase 1)
- NSF (N-ethylmaleimide sensitive factor, vesicle fusing ATPase)
- CALM3 (calmodulin 3)
- CALM2 (calmodulin 2)
- CALM1 (calmodulin 1)
- EEF2 (eukaryotic translation elongation factor 2)
- PDYN (prodynorphin)
- TNS1 (tensin 1)
- ACE2 (angiotensin converting enzyme 2)
- DECR1 (2,4-dienoyl-CoA reductase 1)
- CAMK2G (calcium/calmodulin dependent protein kinase II gamma)
- CBS (cystathionine beta-synthase)
- ACHE (acetylcholinesterase (Yt blood group))
- LGALS4 (galectin 4)
- XIAP (X-linked inhibitor of apoptosis)
- DBH (dopamine beta-hydroxylase)
